Organism: Homo sapiens
Source: DoRothEA, low-confidence levels D and E
Confidence scale: A (highest, curated) to E (lowest, predicted from motifs or co-expression)

Confidence E, positive mode of regulation (472):
MINK1, LCK, FHOD1, NFE2L3, CYP27A1, TNFRSF25, MMEL1, LPXN, POU6F1, ZFYVE28, TMEM132E, EPS8L2, RAB11FIP4, TSPAN32, GOLGA6L9, RNF224, BICDL1, CDC42EP5, PODNL1, PTPN7, PRKX, GPR171, SMPD3, PIK3IP1, CCHCR1,
TIGIT, LPAR2, JAML, FGFR4, CD96, ELF4, CCDC191, CTSV, AP1G2, COL7A1, ARHGAP9, SHROOM1, TRIM17, CXorf65, FCHSD1, RIPK3, SLA2, SP140L, CD3G, QTRT1, FANK1, CXCR4, CERKL, RNF166, GSDMB,
DAPK1, CDKN2A, RUNX2, CCL28, CTLA4, SYTL1, ACAA1, PRDM1, TMEM234, ATF7IP2, ZCCHC18, SLC22A17, TRABD2A, TCF7, FRMD4B, NEK8, NLRP1, COQ4, KLRB1, TTC21A, MAPK13, ZNF276, BCL11B, DENND6B, PPP1R16B,
SPPL2B, MAPK8IP3, CA5A, DIPK1B, ANKZF1, CDC42BPG, KIF21B, RUNX3, STRC, ARAP2, CYTH1, APBA2, B4GALNT4, GIPR, CCDC24, GFI1, USF1, SMAP2, ARHGAP33, DERL3, SH3TC1, ABHD11, CD3D, RHOH, STAT4,
DTHD1, PNMA3, SYTL3, LIMD2, TMPRSS3, SLC4A11, TESPA1, LTB4R, PCSK4, DUOXA1, ODF2L, CYBA, CCDC74B, TMEM175, MORN3, PPIL2, ICOSLG, PRR5, ARMH1, MMP15, SGSH, ZNF296, ABCA7, CDK5RAP3, IL23A,
L3MBTL4, DYNLT2B, PTK7, MSI1, ANKMY1, C6orf136, STARD9, ARHGAP27, CD8B, HSD11B2, AZIN2, NME3, ENPP3, SPIRE2, CD8A, PHLDB3, SIRPG, HDAC10, ODAD1, RNASET2, FYN, CLEC2D, ARHGAP39, MYO15B, ZNF675,
ICAM5, TNFRSF13C, RCE1, WDR62, ITGAD, RASGRP1, OSBPL7, SDC1, CTSH, IPCEF1, BLK, ACY1, KMT5C, DNHD1, ITPRIPL1, IL2RG, UNC93B1, GRAP2, ZNF831, ZMYND15, ZBTB32, MAPK15, TYMP, MICALL2, DNAL4,
ENO2, HLA-DMA, ACSL5, HSH2D, BAIAP3, IL7R, ADGRG5, TMC6, SMIM5, MUTYH, DTNB, TBC1D10C, MEI1, ANO9, P2RX4, INPP5D, FCGRT, RHPN1, ZNF516, RIN1, AKR7A3, ZNF700, SCN8A, CEP131, CPNE7,
OXER1, RAD9A, PGCKA1, SLC9A5, LYPD6B, CD2, NR1H3, KRTCAP3, SIDT1, TEKT2, JSRP1, CD6, ORC6, FCMR, NPEPL1, COL9A2, CD69, POMT1, PARP8, FBXO44, CCDC88C, SLC35D2, LRFN1, P4HTM, TOP6BL,
TSEN54, DENND1C, KCNA3, PDE7A, CDAN1, MTG1, TOR4A, FMNL1, EZH2, ADAM28, USP43, PTPN22, PCNX2, DUSP2, MPZL3, TRAPPC14, SLC8B1, CYP2D6, TVP23A, MCTP2, WHRN, NOXA1, TRAF5, GGA1, HAGHL,
CARMIL2, WDFY2, CCDC88B, NACC2, IDUA, ULK3, NEIL1, ARRDC1, FCHO1, IL21R, KLRK1, SFI1, EVL, TNFRSF18, AGBL2, NLRC5, TFAP2E, UBASH3A, GUSB, DLEC1, CNTROB, CFAP46, ZSCAN1, TYSND1, POLR2H,
UBXN11, GPR18, IL24, GALNS, GATA3, GPR173, IQANK1, SH2D2A, SIGIRR, DEF6, PNMA5, CD247, TMEM44, OVGP1, MCOLN2, IKZF1, SLFN13, JAKMIP1, C1orf159, CCDC78, ARHGAP45, CRIP1, SCML4, CIMAP1B, AKNA,
ADAM8, HOMER3, FSD1, SEPTIN1, TNFRSF14, CC2D1A, ITGAL, SPOCK2, IRF7, CCR4, SHTN1, CORO7, SLC4A8, NBEAL2, ZNF101, TMEM134, IL18RAP, ARHGAP22, ZNF18, KIF7, PABPC1L, JARID2, FGD3, ANGPTL6, RAB4B,
SPAG5, LY75, ARHGAP4, CHEK2, ABHD17A, GPR132, PHKG2, GPSM3, SKAP1, DPEP2, CHD3, TSLIG3C, LAG3, ITPR3, PRR22, ARHGEF1, CD3E, ADPGK, WNT10A, TRAF3IP3, SIT1, OFD1, SH2D1A, PLXNB2, P2RX5,
TRAF4, POLM, IGSF8, TBX21, APBB3, CCL5, NGEF, GBP5, WDR54, CD7, WNT10B, ITK, DENND2D, HKDC1, CARD11, SH2D3A, IKZF3, SP140, ATP5IF1, RASAL3, TNFRSF4, C1orf35, CHTF18, RTP5, PLCH2,
MOK, CYSRT1, PPFIBP2, ANXA2R, REEP4, YJU2B, OSBPL3, NTN5, GMIP, DGKA, SPATA6L, SLC16A5, CASP10, DCAF15, UNC119, TMIGD2, EPS8L1, GZMM, FXYD7, ATP2A3, ARHGEF4, CPT1B, DCST2, MYO19, CCDC74A,
GYG1, NLRC3, GRK2, CUX1, RGS1, CRTAM, LARGE2, RNF207, STAG3, UAP1L1, PDCD1, TTC16, ERBB3, KCNAB3, SLFN12L, TSC2, CROCC, FNDC11, PASK, COX6B2, ADGRB1, RHOT2, SEMA4D, APOBEC3D, SLC29A2,
MST1, LY9, CD5, TMC8, MAP4K1, ACAP1, ZAP70, IP6K2, DAPK2, SLAMF7, ARSA, CACNA1F, EOMES, CRABP2, PATL2, TP53I13, OBSCN, CACNA1I, SLC22A15, ARHGDIB, ZFAND2B, TRERF1, NUDT14, CAMK4, EFHD2,
LRRC56, VWCE, REC8, ISG20, LMNTD2, DHRS1, LIG1, TRABD, ACP5, ZBP1, KCNN4, C20orf96, RCAN3, PYHIN1, CD72, ISYNA1, RECQL5, ACSF2, HLA-F, TMEM156, CYTIP, IRF3

Transcription factor: PBX4 (PBX homeobox 4)
